Gene class: Elevated expression in Respiratory basal cells (cell type)
Species: Homo sapiens
Database: Human Protein Atlas

Genes (147):
- ABHD17C (abhydrolase domain containing 17C, depalmitoylase): (cell type enhanced, 191.9 nCPM)
- AC007325.2: (cell type enhanced, 6.8 nCPM)
- ADAM28 (ADAM metallopeptidase domain 28): (cell type enhanced, 223.9 nCPM)
- ADARB2 (adenosine deaminase RNA specific B2 (inactive)): (cell type enhanced, 621.0 nCPM)
- ADH1C (alcohol dehydrogenase 1C (class I), gamma polypeptide): (cell type enhanced, 60.8 nCPM)
- ADH7 (alcohol dehydrogenase 7 (class IV), mu or sigma polypeptide): (cell type enhanced, 199.1 nCPM)
- ADORA2B (adenosine A2b receptor): (cell type enhanced, 30.1 nCPM)
- ALDH3A1 (aldehyde dehydrogenase 3 family member A1): (cell type enhanced, 441.1 nCPM)
- ALOX15 (arachidonate 15-lipoxygenase): (cell type enhanced, 119.7 nCPM)
- ANOS1 (anosmin 1): (cell type enhanced, 288.2 nCPM)
- AQP3 (aquaporin 3 (Gill blood group)): (cell type enhanced, 1096.3 nCPM)
- ATP2C2 (ATPase secretory pathway Ca2+ transporting 2): (cell type enhanced, 157.9 nCPM)
- BEND5 (BEN domain containing 5): (cell type enhanced, 27.7 nCPM)
- BMAL2 (basic helix-loop-helix ARNT like 2): (cell type enhanced, 233.1 nCPM)
- BMPR1B (bone morphogenetic protein receptor type 1B): (cell type enhanced, 474.0 nCPM)
- CDC42EP4 (CDC42 effector protein 4): (cell type enhanced, 263.7 nCPM)
- CDH26 (cadherin 26): (cell type enhanced, 209.8 nCPM)
- CDH3 (cadherin 3): (cell type enhanced, 361.2 nCPM)
- CELSR1 (cadherin EGF LAG seven-pass G-type receptor 1): (cell type enhanced, 211.2 nCPM)
- CEMIP (cell migration inducing hyaluronidase 1): (cell type enhanced, 221.0 nCPM)
- CHST6 (carbohydrate sulfotransferase 6): (cell type enhanced, 21.7 nCPM)
- CHST9 (carbohydrate sulfotransferase 9): (cell type enhanced, 1717.1 nCPM)
- CLCA2 (chloride channel accessory 2): (cell type enhanced, 100.8 nCPM)
- COL4A5 (collagen type IV alpha 5 chain): (cell type enhanced, 535.7 nCPM)
- COL4A6 (collagen type IV alpha 6 chain): (cell type enhanced, 159.4 nCPM)
- COL7A1 (collagen type VII alpha 1 chain): (cell type enhanced, 50.1 nCPM)
- CRYBB3 (crystallin beta B3): (cell type enhanced, 2.6 nCPM)
- CXCL6 (C-X-C motif chemokine ligand 6): (cell type enhanced, 57.5 nCPM)
- CYB5R3 (cytochrome b5 reductase 3): (cell type enhanced, 76.2 nCPM)
- CYP24A1 (cytochrome P450 family 24 subfamily A member 1): (cell type enhanced, 65.4 nCPM)
- CYP26A1 (cytochrome P450 family 26 subfamily A member 1): (cell type enhanced, 8.1 nCPM)
- CYP2S1 (cytochrome P450 family 2 subfamily S member 1): (cell type enhanced, 45.9 nCPM)
- CYP4B1 (cytochrome P450 family 4 subfamily B member 1): (cell type enhanced, 186.7 nCPM)
- CYP4X1 (cytochrome P450 family 4 subfamily X member 1): (cell type enhanced, 61.2 nCPM)
- DENND2C (DENN domain containing 2C): (cell type enhanced, 496.6 nCPM)
- DGKH (diacylglycerol kinase eta): (cell type enhanced, 584.7 nCPM)
- DLK2 (delta like non-canonical Notch ligand 2): (cell type enhanced, 42.0 nCPM)
- DMRT3 (doublesex and mab-3 related transcription factor 3): (cell type enhanced, 12.3 nCPM)
- DMRTA2 (DMRT like family A2): (cell type enhanced, 13.5 nCPM)
- DUOXA1 (dual oxidase maturation factor 1): (cell type enhanced, 63.0 nCPM)
- EDAR (ectodysplasin A receptor): (cell type enhanced, 10.6 nCPM)
- EDARADD (EDAR associated via death domain): (cell type enhanced, 100.7 nCPM)
- EGFR (epidermal growth factor receptor): (cell type enhanced, 935.5 nCPM)
- ENSG00000250644: (cell type enhanced, 1.2 nCPM)
- EPAS1 (endothelial PAS domain protein 1): (cell type enhanced, 657.3 nCPM)
- EPHA2 (EPH receptor A2): (cell type enhanced, 192.0 nCPM)
- ERN2 (endoplasmic reticulum to nucleus signaling 2): (cell type enhanced, 61.9 nCPM)
- ETS2 (ETS proto-oncogene 2, transcription factor): (cell type enhanced, 658.6 nCPM)
- EYA1 (EYA transcriptional coactivator and phosphatase 1): (cell type enhanced, 443.7 nCPM)
- EYA2 (EYA transcriptional coactivator and phosphatase 2): (cell type enhanced, 780.6 nCPM)
- EYA4 (EYA transcriptional coactivator and phosphatase 4): (cell type enhanced, 277.6 nCPM)
- F3 (coagulation factor III, tissue factor): (cell type enhanced, 686.2 nCPM)
- FAT2 (FAT atypical cadherin 2): (cell type enhanced, 108.1 nCPM)
- FGFR3 (fibroblast growth factor receptor 3): (cell type enhanced, 103.8 nCPM)
- FOSL1 (FOS like 1, AP-1 transcription factor subunit): (cell type enhanced, 243.5 nCPM)
- FOXA1 (forkhead box A1): (cell type enhanced, 106.4 nCPM)
- FOXD1 (forkhead box D1): (cell type enhanced, 6.1 nCPM)
- FOXE1 (forkhead box E1): (cell type enhanced, 15.9 nCPM)
- FOXN1 (forkhead box N1): (cell type enhanced, 7.1 nCPM)
- FOXP2 (forkhead box P2): (cell type enhanced, 696.9 nCPM)
- GALNT5 (polypeptide N-acetylgalactosaminyltransferase 5): (cell type enhanced, 66.3 nCPM)
- GDNF (glial cell derived neurotrophic factor): (cell type enhanced, 12.6 nCPM)
- GLB1L3 (galactosidase beta 1 like 3): (cell type enhanced, 10.3 nCPM)
- GLUD1 (glutamate dehydrogenase 1): (cell type enhanced, 572.5 nCPM)
- GPRC5A (G protein-coupled receptor class C group 5 member A): (cell type enhanced, 1158.2 nCPM)
- HYKK (hydroxylysine kinase): (cell type enhanced, 33.3 nCPM)
- ICAM4 (intercellular adhesion molecule 4 (Landsteiner-Wiener blood group)): (cell type enhanced, 17.2 nCPM)
- IFFO2 (intermediate filament family orphan 2): (cell type enhanced, 182.8 nCPM)
- IL33 (interleukin 33): (cell type enhanced, 262.6 nCPM)
- IRX5 (iroquois homeobox 5): (cell type enhanced, 33.7 nCPM)
- ITGA2 (integrin subunit alpha 2): (cell type enhanced, 406.9 nCPM)
- ITGB4 (integrin subunit beta 4): (cell type enhanced, 233.5 nCPM)
- ITPKC (inositol-trisphosphate 3-kinase C): (cell type enhanced, 736.5 nCPM)
- JAG2 (jagged canonical Notch ligand 2): (cell type enhanced, 30.6 nCPM)
- KRT15 (keratin 15): (cell type enhanced, 1473.1 nCPM)
- KRT17 (keratin 17): (cell type enhanced, 1606.8 nCPM)
- KRT19 (keratin 19): (cell type enhanced, 5118.0 nCPM)
- LAMA5 (laminin subunit alpha 5): (cell type enhanced, 118.0 nCPM)
- LAYN (layilin): (cell type enhanced, 89.8 nCPM)
- LOXL4 (lysyl oxidase like 4): (cell type enhanced, 29.3 nCPM)
- LRIG1 (leucine rich repeats and immunoglobulin like domains 1): (cell type enhanced, 239.6 nCPM)
- LRIG3 (leucine rich repeats and immunoglobulin like domains 3): (cell type enhanced, 128.9 nCPM)
- MCC (MCC regulator of Wnt signaling pathway): (cell type enhanced, 423.0 nCPM)
- MMP10 (matrix metallopeptidase 10): (cell type enhanced, 174.5 nCPM)
- MMP13 (matrix metallopeptidase 13): (cell type enhanced, 4.6 nCPM)
- MRTFB (myocardin related transcription factor B): (cell type enhanced, 600.2 nCPM)
- NKX1-2 (NK1 homeobox 2): (cell type enhanced, 2.1 nCPM)
- NOS2 (nitric oxide synthase 2): (cell type enhanced, 27.8 nCPM)
- NPBWR1 (neuropeptides B and W receptor 1): (cell type enhanced, 2.4 nCPM)
- NPPC (natriuretic peptide C): (cell type enhanced, 16.7 nCPM)
- NTN1 (netrin 1): (cell type enhanced, 534.7 nCPM)
- OTX1 (orthodenticle homeobox 1): (cell type enhanced, 21.8 nCPM)
- PCP4L1 (Purkinje cell protein 4 like 1): (cell type enhanced, 62.4 nCPM)
- PER2 (period circadian regulator 2): (cell type enhanced, 338.0 nCPM)
- PITPNM3 (PITPNM family member 3): (cell type enhanced, 49.8 nCPM)
- PLAAT2 (phospholipase A and acyltransferase 2): (cell type enhanced, 25.8 nCPM)
- PLEKHG7 (pleckstrin homology and RhoGEF domain containing G7): (cell type enhanced, 38.1 nCPM)
- PLEKHS1 (pleckstrin homology domain containing S1): (cell type enhanced, 143.0 nCPM)
- PRODH (proline dehydrogenase 1): (group enriched, 7.1 nCPM)
- PRSS23 (serine protease 23): (cell type enhanced, 1028.3 nCPM)
- PTPRU (protein tyrosine phosphatase receptor type U): (cell type enhanced, 60.5 nCPM)
- PTPRZ1 (protein tyrosine phosphatase receptor type Z1): (cell type enhanced, 456.9 nCPM)
- RAPGEFL1 (Rap guanine nucleotide exchange factor like 1): (cell type enhanced, 121.7 nCPM)
- RASSF10 (Ras association domain family member 10): (cell type enhanced, 11.4 nCPM)
- RASSF6 (Ras association domain family member 6): (cell type enhanced, 327.1 nCPM)
- RASSF9 (Ras association domain family member 9): (cell type enhanced, 78.7 nCPM)
- RHBDL1 (rhomboid like 1): (cell type enhanced, 18.4 nCPM)
- RNF39 (ring finger protein 39): (cell type enhanced, 1.1 nCPM)
- SDK1 (sidekick cell adhesion molecule 1): (cell type enhanced, 1787.8 nCPM)
- SEMA3A (semaphorin 3A): (cell type enhanced, 192.6 nCPM)
- SEMA5A (semaphorin 5A): (cell type enhanced, 484.1 nCPM)
- SERPINB11 (serpin family B member 11): (cell type enhanced, 62.4 nCPM)
- SERPINB3 (serpin family B member 3): (group enriched, 2209.8 nCPM)
- SERPINB5 (serpin family B member 5): (cell type enhanced, 274.5 nCPM)
- SIX1 (SIX homeobox 1): (cell type enhanced, 64.5 nCPM)
- SIX2 (SIX homeobox 2): (cell type enhanced, 19.7 nCPM)
- SLC5A7 (solute carrier family 5 member 7): (cell type enhanced, 12.3 nCPM)
- SLC6A14 (solute carrier family 6 member 14): (cell type enhanced, 114.9 nCPM)
- SLITRK6 (SLIT and NTRK like family member 6): (cell type enhanced, 95.2 nCPM)
- SMIM31 (small integral membrane protein 31): (cell type enhanced, 46.3 nCPM)
- SNX31 (sorting nexin 31): (cell type enhanced, 229.4 nCPM)
- SOX21 (SRY-box transcription factor 21): (cell type enhanced, 14.9 nCPM)
- ST6GALNAC1 (ST6 N-acetylgalactosaminide alpha-2,6-sialyltransferase 1): (cell type enhanced, 143.0 nCPM)
- ST6GALNAC2 (ST6 N-acetylgalactosaminide alpha-2,6-sialyltransferase 2): (cell type enhanced, 58.7 nCPM)
- STEAP1 (STEAP family member 1): (cell type enhanced, 44.2 nCPM)
- SULT1E1 (sulfotransferase family 1E member 1): (cell type enhanced, 51.3 nCPM)
- SYTL1 (synaptotagmin like 1): (cell type enhanced, 127.1 nCPM)
- TBC1D2 (TBC1 domain family member 2): (cell type enhanced, 122.7 nCPM)
- TBL1Y (transducin beta like 1 Y-linked): (cell type enhanced, 32.2 nCPM)
- TMPRSS4 (transmembrane serine protease 4): (cell type enhanced, 445.5 nCPM)
- TNC (tenascin C): (cell type enhanced, 169.5 nCPM)
- TNS4 (tensin 4): (cell type enhanced, 193.7 nCPM)
- TP63 (tumor protein p63): (cell type enhanced, 414.7 nCPM)
- TRIM7 (tripartite motif containing 7): (cell type enhanced, 53.2 nCPM)
- TRPV4 (transient receptor potential cation channel subfamily V member 4): (cell type enhanced, 86.6 nCPM)
- TSHZ2 (teashirt zinc finger homeobox 2): (cell type enhanced, 1765.0 nCPM)
- TSLP (thymic stromal lymphopoietin): (cell type enhanced, 21.7 nCPM)
- TTC6 (tetratricopeptide repeat domain 6): (cell type enhanced, 226.2 nCPM)
- UGT1A6 (UDP glucuronosyltransferase family 1 member A6): (cell type enhanced, 1.4 nCPM)
- UGT2A1 (UDP glucuronosyltransferase family 2 member A1 complex locus): (cell type enhanced, 21.0 nCPM)
- UPK1B (uroplakin 1B): (cell type enhanced, 64.9 nCPM)
- VWA2 (von Willebrand factor A domain containing 2): (cell type enhanced, 36.5 nCPM)
- WNT3A (Wnt family member 3A): (cell type enhanced, 30.3 nCPM)
- WNT4 (Wnt family member 4): (cell type enhanced, 62.2 nCPM)
- WNT7B (Wnt family member 7B): (cell type enhanced, 35.6 nCPM)
- WNT9A (Wnt family member 9A): (cell type enhanced, 53.9 nCPM)
- ZSWIM6 (zinc finger SWIM-type containing 6): (cell type enhanced, 2091.7 nCPM)
